Organism: Mus musculus
Source: MSigDB 2026.2.Mm, BioCarta pathways

Members (11):
- Anp32a (acidic nuclear phosphoprotein 32 family member A)
- Apex1 (apurinic/apyrimidinic endonuclease 1)
- Crebbp (CREB binding protein)
- Dffa (DNA fragmentation factor, alpha subunit)
- Dffb (DNA fragmentation factor, beta subunit)
- Gzma (granzyme A)
- Gzmb (granzyme B)
- Hmgb2 (high mobility group box 2)
- Nme1 (NME/NM23 nucleoside diphosphate kinase 1)
- Prf1 (perforin 1 (pore forming protein))
- Set (SET nuclear proto-oncogene)

Set: BIOCARTA_SET_PATHWAY
Granzyme A mediated Apoptosis Pathway. One mechanism used by cytotoxic T cells to kill tumor cells and virus-infected cells is the release of perforin and granzyme proteins. Perforin proteins form pores in the membranes of the attacked cell, allowing the entry of Granzyme A and Granzyme B. Granzyme B induces caspase activation and cleavage of factors like ICAD, releasing DFF40 to fragment DNA, one of the hallmarks of apoptotic cell death. Granzyme A is also an abundant granzyme released by cytotoxic T cells and is important in cytotoxic T cell induced apoptosis, activating caspase independent pathways. Once in a cell, Granzyme A activates DNA nicking by the recently identified DNAse NM23-H1, a tumor suppressor gene product whose expression is reduced in transformed, metastatic cells. The previous identification of NM23-H1 as a tumor suppressor indicates that its DNAse activity plays an important role in immune surveillance to prevent cancer through the induction of tumor cell apoptosis. The activation of NM23-H1 occurs indirectly, through the cleavage of proteins that inhibit NM23-H1 in the SET complex, which includes SET, Ape1, pp32 and HMG2. SET is a substrate for the Granzyme A protease, and SET cleavage relieves NM23-H1 inhibition to cause apoptotic DNA degradation. In addition to inhibiting NM23-H1, SET has nucleosome assembly activity and also may help the interaction of transcriptional regulation with chromatin structure by interacting with the transcriptional coactivator CBP. The targets of Granzyme A found in the SET complex also have other important functions. Ape1 repairs oxidative DNA damage, reduces transcription factors involved in immediate early responses, and its cleavage by Granzyme A may contribute to DNA degradation and apoptosis. HMG2 is an acidic chromatin-associated protein that bends DNA, alters chromatin structure and alters the accessibility of genes for transcription. In addition to acting as a nucleosome assembly factor and an inhibitor of NM23-H1, SET inhibits DNA and histone methylation by the CBP transcriptional coactivator. The tumor suppressor pp32 is not cleaved by Granzyme A but is part of the SET complex. Other targets of Granzyme A include nuclear lamins responsible for maintaining nuclear structure and histones, the basic building blocks of chromatin structure. The common involvement of the proteins of the SET complex in chromatin structure and DNA repair suggest that they work together to protect chromatin and DNA structure and that inactivation of the complex contributes to apoptosis by blocking the maintenance of DNA and chromatin structural integrity.
